microRNA set: GAACAUG
Species: Rattus norvegicus
Database: miEAA, miRBase Seed family mature

microRNAs (1):
- rno-miR-6320
